# mmu-miR-6968-3p

Organism: Mus musculus
Source: DIANA-TarBase v9

Targets supported by HITS-CLIP (1):
- H4c4 (H4 clustered histone 4)
